Organism: Homo sapiens
Source: Harmonizome dataset Pathway Commons Protein-Protein Interactions
Set type: interacting protein
Association: protein-protein associations from low-throughput or high-throughput protein-protein interaction data
Measurement: association by data aggregation

Genes (854):
AAK1, ABCD3, ABL2, ACACA, ACOT8, ACOX1, ACOX3, ACTB, ACTL6A, ACTN4, ACVR1, ACVR1B, ACVR2B, ADAM28, ADCK1, ADK, ADRA1B, AFF4, AGRN, AHNAK, AIMP1, AIMP2, AKT1, AKT2, AKT3,
AKTIP, ALB, ALDH3A2, ALDOA, ALPK3, ALYREF, ANAPC5, ANAPC7, ANP32A, ANXA1, ANXA2, AOAH, AP2A1, AP2B1, AP2M1, APOA1, APOB, APOC1, APP, ARAF, ARFGEF2, ARG1, ARMC2, ASAH1, ATAD3B,
ATF2, ATP2A2, ATP5F1A, ATP5F1B, ATP5F1C, AURKA, AURKB, AXL, AZI2, B2M, BCAP31, BCR, BLMH, BMP2K, BMPR1A, BRAF, BRD3, BTC, BTK, C2CD5, CAD, CALCOCO2, CALR, CAMK1D, CAMK2A,
CAMK2B, CAMK2D, CAMK2G, CAMKK2, CAPRIN1, CARD11, CAT, CAVIN1, CCNH, CCNT1, CCT2, CCT3, CCT4, CCT6A, CCT7, CD19, CD247, CD28, CD3G, CD80, CD86, CDAN1, CDC37, CDC42BPA, CDC5L,
CDH12, CDK1, CDK12, CDK2, CDK3, CDK5, CDK7, CDK9, CEP43, CHLSN, CHMP2A, CHUK, CKAP4, CLK1, CLTC, CLU, CNTRL, COL8A1, COPA, COPB1, COPB2, COPE, COQ8A, CP, CPSF6,
CSE1L, CSF2, CSF2RA, CSF2RB, CSK, CSNK1A1, CSNK1D, CSNK1E, CSNK1G3, CSNK2A1, CSNK2A2, CSNK2B, CTR9, CUX1, DARS1, DCD, DCK, DCTPP1, DDB1, DDIT4, DDOST, DDR1, DDX20, DDX21, DDX5,
DHX15, DHX9, DLAT, DLST, DNAJC10, DNAJC13, DOK1, DOK2, DSC1, DSG1, DSP, DST, DVL1, DVL2, DVL3, DYNC1H1, DYNC1I2, DYNC1LI1, DYNC1LI2, DYNLL1, DYRK1A, ECPAS, EEA1, EEF1D, EEF1G,
EEF2, EFNA1, EFTUD2, EGF, EGFR, EIF2AK1, EIF2AK4, EIF3A, EIF3B, EIF3C, EIF3D, EIF3E, EIF3F, EIF3G, EIF3H, EIF3I, EIF3J, EIF3L, EIF4G1, ELAVL1, ELN, ENO1, EPAS1, EPHA2, EPHA7,
EPHB1, EPHB2, EPHB4, EPPK1, EPRS1, ERBB2, ERBB3, ERBB4, EREG, ESR1, EWSR1, EXOSC10, EZR, FAM120A, FASN, FBXO22, FCGR1A, FCGR2A, FCGR3A, FER, FGA, FGF1, FGF10, FGF16, FGF17,
FGF18, FGF19, FGF2, FGF20, FGF22, FGF23, FGF3, FGF4, FGF5, FGF6, FGF7, FGF8, FGF9, FGFR1, FGFR1OP2, FGFR2, FGFR3, FGFR4, FLG2, FLII, FLNA, FLNB, FN1, FRS2, FRYL,
FUS, FYN, G3BP1, GAB1, GAB2, GAK, GANAB, GAPDH, GAPVD1, GCN1, GEMIN4, GEMIN5, GFPT1, GIT1, GNB1, GNB2, GNB3, GNB4, GNB5, GNG10, GNG11, GNG12, GNG13, GNG2, GNG3,
GNG4, GNG5, GNG7, GNG8, GNGT1, GNGT2, GNL3, GOLGA2, GOLGB1, GPRC5A, GRAMD1A, GRAP2, GRB2, GRWD1, GSK3A, GSK3B, GSN, GTF2I, GYS1, H1-1, H4C6, HACD3, HBA2, HBEGF, HCK,
HDAC1, HDAC6, HEBP1, HIPK1, HLA-E, HMGB1, HNRNPA1, HNRNPA2B1, HNRNPA3, HNRNPAB, HNRNPC, HNRNPD, HNRNPDL, HNRNPF, HNRNPH1, HNRNPK, HNRNPL, HNRNPM, HNRNPR, HNRNPU, HNRNPUL1, HNRNPUL2, HRAS, HRNR, HSD17B4,
HSP90AA1, HSP90AB1, HSP90B1, HSPA1B, HSPA4, HSPA5, HSPA8, HSPA9, HSPB1, HSPD1, HSPH1, HTATSF1, IARS1, ICAM4, IDS, IGF1R, IGF2BP1, IGF2BP3, IGHG1, IGHG2, IGHG3, IGHG4, IGKC, IGKV1-5, IGKV4-1,
IGLC1, IGLC2, IGLC3, IGLC6, IGLL1, IKBKB, IKBKE, IKBKG, IL2, IL2RA, IL2RB, IL2RG, IL3, IL3RA, IL5, IL5RA, ILF2, ILF3, ILK, INPPL1, INSR, IPO7, IQGAP1, IRS1, IRS2,
ITGA2B, ITGB3, ITGB4, JAK1, JAK2, JAK3, JUP, KARS1, KATNBL1, KDR, KIT, KITLG, KL, KLB, KLK3, KLRC2, KLRD1, KLRK1, KPNB1, KRAS, KRT1, KRT10, KRT13, KRT14, KRT15,
KRT16, KRT17, KRT18, KRT19, KRT2, KRT4, KRT5, KRT6A, KRT6B, KRT7, KRT73, KRT77, KRT78, KRT8, KRT80, KRT9, KTN1, LAMB2, LARP1, LARP4B, LARS1, LAT, LAT2, LCK, LCP2,
LGALS3BP, LIMA1, LIMK1, LIMK2, LMNA, LRRFIP1, LSM14A, LTBP4, LUC7L2, LYN, LYZ, MAP1B, MAP2K1, MAP2K2, MAP3K11, MAP3K2, MAP3K3, MAP3K4, MAP3K5, MAP4K2, MAP4K5, MAPK1, MAPK14, MAPK3, MAPK6,
MAPK8, MAPK9, MARK1, MARK2, MARK3, MARK4, MARS1, MATR3, MDN1, MELK, MET, MLEC, MLLT1, MNAT1, MRE11, MSH6, MTOR, MTREX, MVP, MYBBP1A, MYH9, MYL6, MYO18A, NAP1L1, NAT10,
NCK2, NEK11, NEK9, NHERF1, NHERF2, NIP7, NLK, NONO, NOP2, NPM1, NQO2, NRAS, NRG1, NRG2, NRG3, NRG4, NSUN2, NTRK1, NUAK1, NUCLEOLIN, NUMA1, NUP214, OR8D2, PA2G4, PABPC1,
PABPC4, PAK1, PAK4, PAPPA, PDE4A, PDGFA, PDGFB, PDGFRA, PDGFRB, PDHA1, PDHB, PDIA4, PEA15, PELP1, PFKP, PHAX, PHB1, PIGK, PIK3AP1, PIK3C2A, PIK3C2B, PIK3C2G, PIK3C3, PIK3CA, PIK3CB,
PIK3CD, PIK3CG, PIK3R1, PIK3R2, PIK3R3, PIK3R4, PIK3R5, PIK3R6, PIM1, PIP4K2A, PIP4K2B, PIP4K2C, PIP5K1A, PIP5K1B, PIP5K1C, PKM, PKMYT1, PKN1, PKN2, PKN3, PLEC, PLK4, PNMA2, PNN, PNO1,
POLDIP2, POLR1A, POLR1C, PPIA, PPL, PPP2CA, PPP2CB, PPP2R1A, PPP2R1B, PPP2R2B, PPP2R5A, PPP2R5B, PPP2R5C, PPP2R5D, PPP2R5E, PRDX1, PRKAA1, PRKAA2, PRKAB1, PRKAB2, PRKACA, PRKAG1, PRKAG2, PRKCA, PRKCB,
PRKCD, PRKCE, PRKCH, PRKCI, PRKCQ, PRKCSH, PRKCZ, PRKD2, PRKDC, PRMT1, PRPF19, PRPF4, PRPF6, PRPF8, PRSS23, PRXL2B, PSMA2, PSMA4, PSMA6, PSMA7, PSMB1, PSMB4, PSMC1, PSMC2, PSMC3,
PSMC4, PSMC5, PSMC6, PSMD1, PSMD11, PSMD12, PSMD13, PSMD2, PSMD3, PSMD4, PTBP1, PTEN, PTK2, PTK2B, PTPN11, PTPN12, PTPN18, PTPN22, PTPRB, PTPRC, PTPRG, PTPRJ, PTPRK, PTPRO, PUF60,
PXN, QARS, QTRT2, RACK1, RAD50, RALGDS, RAN, RANBP2, RANGAP1, RARS1, RBBP7, RBMX, RET, RFX7, RIPK2, RPL10, RPL10A, RPL11, RPL12, RPL13, RPL13A, RPL14, RPL15, RPL17, RPL18,
RPL18A, RPL19, RPL22, RPL23, RPL23A, RPL24, RPL27, RPL27A, RPL3, RPL30, RPL31, RPL35A, RPL37A, RPL4, RPL5, RPL6, RPL7, RPL7A, RPL8, RPLP0, RPLP1, RPN1, RPN2, RPS10, RPS11,
RPS12, RPS13, RPS14, RPS15A, RPS16, RPS18, RPS19, RPS2, RPS20, RPS21, RPS23, RPS24, RPS25, RPS26, RPS27, RPS28, RPS29, RPS3, RPS3A, RPS4X, RPS5, RPS6, RPS6KA1, RPS6KA2, RPS6KA3,
RPS6KA4, RPS6KA6, RPS6KB1, RPS6KB2, RPS7, RPS8, RPS9, RPSA, RRBP1, RTKN2, RUVBL1, RUVBL2, S100A8, S100A9, SAA4, SACK1A, SACK1H, SBF1, SCAF1, SEC16A, SERBP1, SERPINB12, SERPIND1, SETDB2, SF3A1,
SF3B1, SF3B2, SF3B3, SF3B4, SFPQ, SGK1, SGK2, SGK3, SGPL1, SH2D2A, SHC1, SIK2, SIK3, SLC48A1, SLC6A9, SLK, SMAD7, SMARCA4, SMARCB1, SMC2, SMC4, SND1, SNRNP200, SNRNP40, SNRPA1,
SNRPB2, SNRPD2, SNRPD3, SNRPE, SOCS3, SOS1, SPEG, SPR, SPTAN1, SPTBN1, SQSTM1, SRC, SRP14, SRP9, SRPK1, SRRM2, SSB, STAU1, STK10, STK16, STK3, STK33, STK4, STRAP, SUB1,
SURF4, SYK, SYNCRIP, TANK, TAOK1, TAOK3, TBK1, TBKBP1, TBL2, TCAP, TCP1, TEC, TESK2, TFG, TGFB1, TGFB3, TGFBR1, TGFBR2, TGM3, TGM4, THOC2, TLR9, TMED10, TMED2, TMED9,
TMEM94, TMX1, TNFRSF14, TNIK, TNK1, TNK2, TNPO1, TNS3, TP53BP1, TPR, TRAF6, TRAT1, TREM2, TRIM24, TRIM28, TTN, TTR, TUBA1B, TUBA1C, TUBA4A, TUBB, TUBB3, TUBB4B, TYK2, TYROBP,
UBA52, UBC, UBE2N, UBE2V1, ULK3, UPF1, UTRN, VAV1, VCP, VEGFA, WDCP, WEE1, XPO1, XPO7, XRCC6, XRN2, YBEY, YBX1, YES1, YWHAE, YWHAG, YWHAH, YWHAQ, YWHAZ, ZC3HC1,
ZDHHC17, ZMYM2, ZNF133, ZNF326

Set: PDPK1
3-phosphoinositide dependent protein kinase 1.  (NCBI Entrez Gene Database, 5170)
Link: http://www.ncbi.nlm.nih.gov/gene/5170
